Curated Gene Ontology annotations of one organism
Evidence codes: EXP inferred from experiment

hydroxyquinol 1,2-dioxygenase activity (molecular function, GO:0047074)
- graB (Hydroxyquinol 1,2-dioxygenase): enables, EXP PMID:17158677

o-pyrocatechuate decarboxylase activity (molecular function, GO:0050150)
- graF (Gamma-resorcylate decarboxylase): enables, EXP PMID:15466039

Organism: Rhizobium sp. MTP-10005
